Organism: Homo sapiens
Source: Human Protein Atlas (part 1 of 3)

Genes (1198):
- BMPR2: (group enriched, 995833.3 Intensity)
- RANGRF: (group enriched, 142767.9 Intensity)
- ST3GAL4: (group enriched, 499998.9 Intensity)
- PRMT6 (protein arginine methyltransferase 6): (cell type enhanced, 3161824.0 Intensity)
- NR5A1 (nuclear receptor subfamily 5 group A member 1): (cell type enriched, 675439.6 Intensity)
- HLTF: (cell type enhanced, 9924697.6 Intensity)
- MINPP1: (cell type enhanced, 4989702.2 Intensity)
- MCM3: (group enriched, 87021718.4 Intensity)
- GPC6: (cell type enhanced, 1454820.4 Intensity)
- CHD1: (cell type enhanced, 701296.1 Intensity)
- AKAP17A: (cell type enhanced, 3193033.6 Intensity)
- RGP1: (cell type enhanced, 1744357.9 Intensity)
- ZC3H13 (zinc finger CCCH-type containing 13): (cell type enhanced, 1475379.4 Intensity)
- MMP11: (cell type enriched, 58222.0 Intensity)
- ARMC5: (group enriched, 220237.7 Intensity)
- FUS: (cell type enhanced, 90497275.3 Intensity)
- NSMCE3 (NSE3 component of SMC5/6 complex): (cell type enhanced, 2269660.9 Intensity)
- TMEM176B: (cell type enhanced, 218420.1 Intensity)
- WBP4: (group enriched, 274069.3 Intensity)
- NAF1: (cell type enhanced, 2087617.9 Intensity)
- CCDC85C: (group enriched, 2774659.2 Intensity)
- AR: (cell type enhanced, 419491.3 Intensity)
- OTUD5: (group enriched, 97659.3 Intensity)
- TMEM200A: (group enriched, 150689.2 Intensity)
- MLLT3 (MLLT3 super elongation complex subunit): (group enriched, 355833.0 Intensity)
- MAP3K15: (group enriched, 139771.8 Intensity)
- KCTD6: (cell type enriched, 1634837.0 Intensity)
- FBXW8: (cell type enhanced, 932445.8 Intensity)
- PAIP2 (poly(A) binding protein interacting protein 2): (group enriched, 306158.7 Intensity)
- FAAP100: (group enriched, 26809.6 Intensity)
- DDX49: (cell type enhanced, 1547260.0 Intensity)
- ZNF777 (zinc finger protein 777): (group enriched, 399084.0 Intensity)
- SMN1: (cell type enriched, 6761970.2 Intensity)
- PTTG1IP: (group enriched, 2106463.0 Intensity)
- UBE2Q2: (cell type enriched, 3984.4 Intensity)
- PTK7: (cell type enhanced, 17111794.5 Intensity)
- ASNSD1: (group enriched, 10818.3 Intensity)
- HDAC10: (cell type enriched, 81994.3 Intensity)
- PSMC3IP: (group enriched, 299949.1 Intensity)
- MZT2A: (group enriched, 4038.8 Intensity)
- ZNF286A: (cell type enriched, 66439.3 Intensity)
- LRCH2: (cell type enriched, 360596.3 Intensity)
- RFXANK (regulatory factor X associated ankyrin containing protein): (cell type enhanced, 169538.8 Intensity)
- PBX2: (cell type enriched, 818203.7 Intensity)
- RTEL1: (group enriched, 356396.5 Intensity)
- ZFP3: (cell type enriched, 207946.7 Intensity)
- DDX60L: (cell type enhanced, 450979.5 Intensity)
- LIG1: (cell type enhanced, 9308182.6 Intensity)
- LTV1: (group enriched, 2395951.4 Intensity)
- PANK3: (cell type enhanced, 25754.7 Intensity)
- PRMT7: (group enriched, 455002.1 Intensity)
- EMX2: (cell type enhanced, 220034.7 Intensity)
- NUF2: (group enriched, 2441088.3 Intensity)
- PUS7L (pseudouridine synthase 7 like): (cell type enriched, 129834.0 Intensity)
- CCM2L: (group enriched, 1205582.4 Intensity)
- INVS: (group enriched, 90687.7 Intensity)
- CDKAL1: (cell type enhanced, 688355.7 Intensity)
- MED23: (cell type enhanced, 12333465.4 Intensity)
- ZNF207: (cell type enhanced, 16385975.8 Intensity)
- LRRC8C: (cell type enhanced, 5990712.7 Intensity)
- DUS4L: (cell type enriched, 5141.6 Intensity)
- PDZRN3: (group enriched, 5274034.0 Intensity)
- PATZ1: (cell type enhanced, 79758.0 Intensity)
- NCAPG2: (group enriched, 2025901.0 Intensity)
- ZBTB33: (group enriched, 366263.3 Intensity)
- ORC5: (cell type enhanced, 7779730.7 Intensity)
- NARF: (group enriched, 113353.6 Intensity)
- DHX58: (cell type enriched, 15077652.6 Intensity)
- RACGAP1 (Rac GTPase activating protein 1): (cell type enriched, 470527.0 Intensity)
- CBX5: (cell type enhanced, 18317665.3 Intensity)
- TTC34: (group enriched, 842346.2 Intensity)
- WEE1: (cell type enhanced, 1445764.4 Intensity)
- PHLPP2: (group enriched, 524591.2 Intensity)
- GREB1L: (group enriched, 1615944.6 Intensity)
- SOWAHC: (group enriched, 837812.0 Intensity)
- PHF6: (cell type enriched, 14673978.6 Intensity)
- RAD9A: (cell type enhanced, 7625641.2 Intensity)
- FAM168A: (cell type enhanced, 1472867.9 Intensity)
- MBOAT1: (group enriched, 283714.9 Intensity)
- ZNF597: (cell type enriched, 88531.9 Intensity)
- SCAF8: (cell type enhanced, 2284853.2 Intensity)
- ANKRD11: (cell type enriched, 3862804.7 Intensity)
- FEN1: (cell type enhanced, 36694464.5 Intensity)
- MEX3A (mex-3 RNA binding family member A): (cell type enriched, 317340.9 Intensity)
- ZBED8: (group enriched, 96357.3 Intensity)
- ZNF16: (cell type enriched, 8529.6 Intensity)
- CCDC138: (group enriched, 89099.2 Intensity)
- ETNK2: (cell type enhanced, 2360267.3 Intensity)
- DCTN6: (cell type enhanced, 464302.3 Intensity)
- RBM18: (cell type enriched, 109139.8 Intensity)
- ZBED5: (cell type enhanced, 126179.6 Intensity)
- POLE2: (cell type enriched, 186695.1 Intensity)
- BCL2L12: (cell type enhanced, 34697.1 Intensity)
- CHRM3: (group enriched, 113816.6 Intensity)
- SPAG7: (cell type enhanced, 6619891.8 Intensity)
- PRRC2B: (cell type enhanced, 3862176.6 Intensity)
- CKAP2L: (cell type enriched, 89229.3 Intensity)
- ZNF532: (group enriched, 1521596.0 Intensity)
- ZNF569: (cell type enriched, 395421.0 Intensity)
- PPP1R13L (protein phosphatase 1 regulatory subunit 13 like): (group enriched, 147984091.5 Intensity)
- ZNF326: (group enriched, 35037917.8 Intensity)
- RIN2: (cell type enriched, 92040.3 Intensity)
- KDM3B: (cell type enhanced, 14542612.2 Intensity)
- CKS2: (group enriched, 389024.3 Intensity)
- TCEAL2: (group enriched, 454923.5 Intensity)
- GPC5: (group enriched, 1004097.6 Intensity)
- PPARG: (cell type enriched, 1794568.3 Intensity)
- POLA1: (cell type enhanced, 2247459.4 Intensity)
- PRR11: (cell type enriched, 3150.7 Intensity)
- ATF7IP: (cell type enriched, 189421.6 Intensity)
- CAAP1: (cell type enhanced, 468328.2 Intensity)
- IGSF9: (group enriched, 101242.8 Intensity)
- HACD4: (cell type enhanced, 597233.4 Intensity)
- RPGR: (group enriched, 790226.6 Intensity)
- ZNF100: (cell type enriched, 737827.2 Intensity)
- KNTC1: (cell type enriched, 210659.1 Intensity)
- ATXN10 (ataxin 10): (cell type enhanced, 18813746.6 Intensity)
- ARL2BP: (cell type enhanced, 3799021.3 Intensity)
- CUL7: (cell type enhanced, 8162403.4 Intensity)
- NSMCE2: (cell type enriched, 41388.0 Intensity)
- LRP6: (group enriched, 58563.2 Intensity)
- ANKS6: (cell type enhanced, 2311755.9 Intensity)
- MCM6: (group enriched, 82411285.1 Intensity)
- EXOSC5: (cell type enhanced, 4829492.4 Intensity)
- ZNF106: (group enriched, 154534.4 Intensity)
- LPIN2: (group enriched, 6983135.6 Intensity)
- PJA1 (praja ring finger ubiquitin ligase 1): (cell type enriched, 619662.1 Intensity)
- NAV2: (cell type enhanced, 14608649.2 Intensity)
- FSCN1: (cell type enhanced, 307057964.0 Intensity)
- HMOX1 (heme oxygenase 1): (cell type enhanced, 27855231.0 Intensity)
- SDK2: (group enriched, 7708045.9 Intensity)
- LIN9: (cell type enriched, 314312.9 Intensity)
- PXDN: (cell type enhanced, 66550567.7 Intensity)
- KHDC4: (group enriched, 150286.9 Intensity)
- TCEA3: (cell type enhanced, 3107331.6 Intensity)
- DGCR8: (cell type enhanced, 769689.0 Intensity)
- SDE2: (group enriched, 756603.0 Intensity)
- BRMS1L: (cell type enhanced, 2319660.0 Intensity)
- FAM111A: (group enriched, 185527.7 Intensity)
- ALKBH1: (cell type enriched, 312454.5 Intensity)
- ZNF526: (group enriched, 10625257.8 Intensity)
- BLM: (group enriched, 43901.9 Intensity)
- DUSP11: (group enriched, 2347190.0 Intensity)
- XXYLT1 (xyloside xylosyltransferase 1): (cell type enriched, 2537425.2 Intensity)
- UBE2S: (cell type enriched, 923586.1 Intensity)
- KLF3: (cell type enriched, 630349.2 Intensity)
- ZCCHC14: (cell type enriched, 4044.3 Intensity)
- BCL7A (BAF chromatin remodeling complex subunit BCL7A): (cell type enhanced, 915517.2 Intensity)
- PM20D2: (cell type enhanced, 3671430.8 Intensity)
- MUTYH: (cell type enriched, 358295.2 Intensity)
- DCLRE1B (DNA cross-link repair 1B): (cell type enriched, 7655.3 Intensity)
- SKA2: (group enriched, 59655.1 Intensity)
- HSPA6 (heat shock protein family A (Hsp70) member 6): (group enriched, 10430259.2 Intensity)
- SKP2: (cell type enriched, 1766035.2 Intensity)
- HSPBAP1: (group enriched, 339740.6 Intensity)
- PKNOX2 (PBX/knotted 1 homeobox 2): (cell type enriched, 269993.5 Intensity)
- ANKRD52: (cell type enhanced, 235777.0 Intensity)
- KPNA2: (cell type enhanced, 7810773.2 Intensity)
- POLD1: (cell type enhanced, 24989984.9 Intensity)
- MTMR4: (group enriched, 4594.0 Intensity)
- ESR2 (estrogen receptor 2): (cell type enriched, 4384.7 Intensity)
- WDR82: (cell type enhanced, 7350634.4 Intensity)
- SMARCD3: (group enriched, 6767300.0 Intensity)
- FKBP10: (cell type enhanced, 7760206.2 Intensity)
- TOE1: (cell type enhanced, 2527049.3 Intensity)
- GXYLT1: (cell type enhanced, 3286981.9 Intensity)
- SKA1: (cell type enriched, 2729933.1 Intensity)
- ZNF7: (cell type enriched, 118639.6 Intensity)
- DPF3: (cell type enriched, 1941494.2 Intensity)
- UQCC4: (cell type enhanced, 132661.4 Intensity)
- SAP30: (group enriched, 308348.7 Intensity)
- MCC: (cell type enhanced, 6217647.0 Intensity)
- UBP1: (cell type enhanced, 944505.9 Intensity)
- CNTLN: (group enriched, 275291.4 Intensity)
- SENP5: (group enriched, 602113.9 Intensity)
- SEMA4G: (group enriched, 148584.5 Intensity)
- ZNF775: (cell type enriched, 5091603.4 Intensity)
- KDM1A: (cell type enhanced, 23862843.4 Intensity)
- REV1: (cell type enriched, 49973.8 Intensity)
- PLXNA3: (cell type enhanced, 533917.6 Intensity)
- NPR2 (natriuretic peptide receptor 2): (group enriched, 176681.7 Intensity)
- TYMS: (cell type enriched, 2921105.8 Intensity)
- ROBO3: (group enriched, 11299.5 Intensity)
- PPM1D (protein phosphatase, Mg2+/Mn2+ dependent 1D): (group enriched, 20732.0 Intensity)
- RBBP7: (cell type enhanced, 13462784.9 Intensity)
- ZNF428: (cell type enhanced, 726055.4 Intensity)
- CCDC14: (group enriched, 41209.7 Intensity)
- CRIPT: (group enriched, 533641.2 Intensity)
- COL16A1: (group enriched, 8083704.8 Intensity)
- SH3BP4: (cell type enhanced, 4247590.3 Intensity)
- GRB14: (group enriched, 4917608.4 Intensity)
- TDP1: (cell type enhanced, 1311655.7 Intensity)
- PDE7B: (cell type enriched, 195421.0 Intensity)
- ZNF691: (cell type enriched, 89835.2 Intensity)
- TIA1 (TIA1 cytotoxic granule associated RNA binding protein): (cell type enhanced, 15708424.1 Intensity)
- PEG3: (group enriched, 2993412.4 Intensity)
- RNF167: (group enriched, 82137.4 Intensity)
- ZNF275 (zinc finger protein 275): (cell type enriched, 5649.0 Intensity)
- CDK2: (cell type enhanced, 3228710.9 Intensity)
- RBM38: (group enriched, 451740.4 Intensity)
- CAMSAP3: (group enriched, 37349006.0 Intensity)
- TGIF2: (cell type enriched, 2511787.0 Intensity)
- WDR89: (group enriched, 384473.1 Intensity)
- AMHR2 (anti-Mullerian hormone receptor type 2): (group enriched, 666130.8 Intensity)
- MBTPS2: (group enriched, 277939.6 Intensity)
- PLEKHM3: (cell type enriched, 441733.0 Intensity)
- NSUN3: (group enriched, 167467.0 Intensity)
- ZNF202: (cell type enriched, 205536.3 Intensity)
- CHSY1 (chondroitin sulfate synthase 1): (cell type enhanced, 556054.0 Intensity)
- SREBF2 (sterol regulatory element binding transcription factor 2): (cell type enhanced, 3495305.2 Intensity)
- MSH6: (group enriched, 116746571.4 Intensity)
- PLEKHG4: (group enriched, 10344843.1 Intensity)
- RNF146: (cell type enhanced, 40403.5 Intensity)
- SCUBE1: (cell type enriched, 1606211.8 Intensity)
- GINS1: (cell type enriched, 1496468.7 Intensity)
- MLH3: (group enriched, 146334.7 Intensity)
- HSD3B1 (hydroxy-delta-5-steroid dehydrogenase, 3 beta- and steroid delta-isomerase 1): (cell type enriched, 17244.2 Intensity)
- USP28 (ubiquitin specific peptidase 28): (group enriched, 3985748.2 Intensity)
- GMNN: (cell type enriched, 25751.5 Intensity)
- FADS2: (cell type enriched, 4364290.6 Intensity)
- CHTF18: (group enriched, 6299599.7 Intensity)
- DNMT3A: (cell type enhanced, 966952.3 Intensity)
- AMH: (cell type enriched, 66751903.2 Intensity)
- MAZ: (group enriched, 1053199.1 Intensity)
- NDST1: (cell type enhanced, 2337475.0 Intensity)
- ZNF280C: (cell type enriched, 1582062.6 Intensity)
- SIRAL2: (cell type enhanced, 532500.5 Intensity)
- SPDL1 (spindle apparatus coiled-coil protein 1): (group enriched, 2444484.5 Intensity)
- RBL1: (cell type enriched, 255556.8 Intensity)
- CASP2 (caspase 2): (cell type enhanced, 440221.1 Intensity)
- SULF2: (group enriched, 629697.9 Intensity)
- ZBTB48 (zinc finger and BTB domain containing 48): (group enriched, 7197.5 Intensity)
- MED19: (group enriched, 2239750.7 Intensity)
- TSHZ1: (cell type enriched, 43671.3 Intensity)
- RIMS4: (group enriched, 1897135.6 Intensity)
- PCLAF: (cell type enriched, 1723.1 Intensity)
- ZFP90: (group enriched, 579453.9 Intensity)
- KLHL15: (group enriched, 9813.3 Intensity)
- MSI1: (group enriched, 20389.4 Intensity)
- TRO: (cell type enriched, 416680.5 Intensity)
- SLC25A14: (group enriched, 619660.0 Intensity)
- ARNT: (cell type enhanced, 867857.0 Intensity)
- MTFR1: (group enriched, 533645.2 Intensity)
- POP7: (group enriched, 50226.5 Intensity)
- KIF2C: (group enriched, 474854.1 Intensity)
- LBHD2: (group enriched, 4257.5 Intensity)
- EXD3: (cell type enhanced, 213401.6 Intensity)
- MDM4: (group enriched, 75774.3 Intensity)
- JAKMIP1: (group enriched, 3747517.6 Intensity)
- RRP1B: (cell type enhanced, 11018832.7 Intensity)
- LRRC41: (cell type enhanced, 3795804.4 Intensity)
- ASXL1 (ASXL transcriptional regulator 1): (cell type enriched, 4409.5 Intensity)
- TNRC6A: (group enriched, 127852.5 Intensity)
- PBK: (group enriched, 1579253.9 Intensity)
- DGCR6L: (cell type enriched, 5245.3 Intensity)
- KIF20B (kinesin family member 20B): (cell type enriched, 5022822.6 Intensity)
- LRIG2: (cell type enriched, 101369.5 Intensity)
- PPHLN1: (cell type enhanced, 1637926.9 Intensity)
- ZNF660: (cell type enriched, 78924.5 Intensity)
- POLE: (group enriched, 10630837.6 Intensity)
- CFDP1: (cell type enhanced, 2244100.9 Intensity)
- PBRM1: (cell type enhanced, 28272601.5 Intensity)
- SFMBT1: (group enriched, 455659.1 Intensity)
- FNDC3B: (group enriched, 2453142.5 Intensity)
- KDM4A: (group enriched, 212581.4 Intensity)
- ZSWIM9: (group enriched, 198379.4 Intensity)
- SLC25A28: (group enriched, 297341.6 Intensity)
- PABPC5 (poly(A) binding protein cytoplasmic 5): (cell type enriched, 321767.9 Intensity)
- LMBR1: (cell type enriched, 405107.2 Intensity)
- SENP8: (cell type enhanced, 2063065.4 Intensity)
- ZBTB35: (group enriched, 537781.5 Intensity)
- CPXM1: (group enriched, 6953110.5 Intensity)
- ZBTB17: (cell type enriched, 351307.5 Intensity)
- MPHOSPH8: (group enriched, 1014014.4 Intensity)
- ZNF627: (cell type enriched, 11471.2 Intensity)
- TTK: (group enriched, 1144311.0 Intensity)
- NLE1: (cell type enhanced, 3240283.2 Intensity)
- TGFBR3: (cell type enhanced, 1808374.9 Intensity)
- FANCD2: (group enriched, 3337194.4 Intensity)
- FANCI (FA complementation group I): (cell type enhanced, 3934126.6 Intensity)
- NOL4L: (group enriched, 25580.2 Intensity)
- ALG10: (group enriched, 869141.6 Intensity)
- KCTD2: (group enriched, 644425.6 Intensity)
- DTWD1: (group enriched, 8244.2 Intensity)
- NXT1: (group enriched, 197230.2 Intensity)
- PCMTD2: (cell type enhanced, 893514.8 Intensity)
- NGLY1: (cell type enhanced, 10153642.4 Intensity)
- ZNF708 (zinc finger protein 708): (group enriched, 9628.2 Intensity)
- POLB: (cell type enhanced, 6249988.8 Intensity)
- MBD3: (group enriched, 882043.6 Intensity)
- APLF: (cell type enhanced, 212107.0 Intensity)
- C1QTNF6: (cell type enriched, 59928.9 Intensity)
- RFX7: (cell type enriched, 40865.4 Intensity)
- FCF1: (group enriched, 9417.8 Intensity)
- SHBG: (cell type enhanced, 460935.3 Intensity)
- ING3: (group enriched, 202119.1 Intensity)
- NOM1: (cell type enhanced, 950634.8 Intensity)
- BCL7B: (group enriched, 292709.9 Intensity)
- ZNF460: (group enriched, 277925.0 Intensity)
- LPL: (group enriched, 11181712.9 Intensity)
- NCAPH2: (group enriched, 389339.4 Intensity)
- POLR3H: (cell type enhanced, 114717.4 Intensity)
- CCDC71 (coiled-coil domain containing 71): (cell type enriched, 2273337.0 Intensity)
- ZNF668: (group enriched, 96844.5 Intensity)
- KIF23: (cell type enriched, 1238504.0 Intensity)
- CDK1: (cell type enhanced, 6898809.4 Intensity)
- ZFHX3: (cell type enhanced, 46454.0 Intensity)
- ABITRAM: (cell type enriched, 8077.0 Intensity)
- IGLV2-18: (group enriched, 28641.2 Intensity)
- IGLV7-43: (group enriched, 48834.1 Intensity)
- RNF216: (cell type enhanced, 185241.6 Intensity)
- GINS4: (cell type enriched, 1157771.8 Intensity)
- EZH2: (group enriched, 1300187.5 Intensity)
- TPX2: (cell type enriched, 1790523.2 Intensity)
- GRWD1: (cell type enhanced, 4136805.9 Intensity)
- RPP14: (cell type enhanced, 128689.7 Intensity)
- SLC7A8: (group enriched, 6494237.4 Intensity)
- CSDC2: (cell type enhanced, 1698284.7 Intensity)
- NTAQ1: (cell type enhanced, 496268.2 Intensity)
- PSEN2: (cell type enhanced, 538287.7 Intensity)
- TBC1D32: (group enriched, 111925.3 Intensity)
- BUB1B: (group enriched, 1148090.7 Intensity)
- IGLV3-25: (cell type enriched, 620641.3 Intensity)
- DCX: (group enriched, 972487.6 Intensity)
- RAD51: (group enriched, 49194.3 Intensity)
- KIF22: (cell type enriched, 1227311.3 Intensity)
- SEMA7A: (group enriched, 3385593.5 Intensity)
- TAB3: (group enriched, 249892.8 Intensity)
- PASK: (cell type enhanced, 2163641.0 Intensity)
- ANKLE2: (cell type enhanced, 2773812.3 Intensity)
- WTIP: (cell type enhanced, 100830.4 Intensity)
- ZNHIT6: (group enriched, 136594.9 Intensity)
- CENATAC: (cell type enriched, 287070.9 Intensity)
- ZKSCAN4: (group enriched, 386270.2 Intensity)
- NSG1: (group enriched, 62173.8 Intensity)
- EPHB1: (group enriched, 8653.5 Intensity)
- KAT14: (cell type enhanced, 79473.4 Intensity)
- SHPRH: (cell type enhanced, 3268859.0 Intensity)
- BOD1L1: (cell type enhanced, 2534362.2 Intensity)
- DCAF10: (cell type enhanced, 1348889.4 Intensity)
- METTL1: (cell type enhanced, 1545836.4 Intensity)
- EXOSC6: (cell type enriched, 24939836.0 Intensity)
- ESCO1: (cell type enriched, 354790.0 Intensity)
- ZNF385B (zinc finger protein 385B): (group enriched, 40967.0 Intensity)
- ZNF420: (cell type enriched, 4704.3 Intensity)
- SETDB2: (cell type enriched, 337432.9 Intensity)
- MED10 (mediator complex subunit 10): (cell type enhanced, 365857.6 Intensity)
- ZNF93 (zinc finger protein 93): (group enriched, 1764992.0 Intensity)
- ATF6B: (group enriched, 421472.5 Intensity)
- L3MBTL3: (group enriched, 623692.0 Intensity)
- HMGA2: (group enriched, 168092.9 Intensity)
- ZNF431: (cell type enriched, 104415.3 Intensity)
- SAMD4B: (cell type enhanced, 754615.5 Intensity)
- RAD18: (group enriched, 1484939.3 Intensity)
- SERPINE2: (group enriched, 38368679.7 Intensity)
- ITPK1: (group enriched, 1396367.8 Intensity)
- TAB2: (group enriched, 3798.8 Intensity)
- HUWE1: (cell type enhanced, 293714053.6 Intensity)
- AAR2: (cell type enriched, 477925.0 Intensity)
- CHAF1B: (cell type enhanced, 1740938.0 Intensity)
- DIAPH3: (group enriched, 2568532.0 Intensity)
- DCTD: (cell type enhanced, 3756721.3 Intensity)
- CDK12: (cell type enhanced, 761017.8 Intensity)
- ELP6: (cell type enhanced, 1051208.5 Intensity)
- ORMDL1: (cell type enriched, 193247.4 Intensity)
- GLCCI1: (cell type enhanced, 3039127.7 Intensity)
- ZBED4: (cell type enriched, 3589.6 Intensity)
- PDCD2L: (cell type enriched, 1439192.6 Intensity)
- SLC16A1: (cell type enriched, 39173056.4 Intensity)
- NDC80: (group enriched, 813183.9 Intensity)
- HELLS: (group enriched, 429194.1 Intensity)
- ZCCHC9: (group enriched, 1107626.3 Intensity)
- SMARCC1: (cell type enhanced, 13065741.6 Intensity)
- ACER3: (cell type enhanced, 30360.5 Intensity)
- PCNA: (cell type enhanced, 29533427.3 Intensity)
- NCAPH: (group enriched, 5074533.1 Intensity)
- JRK: (cell type enriched, 2078345.3 Intensity)
- TAF1A: (cell type enriched, 68161.3 Intensity)
- CDK13: (cell type enhanced, 1232549.3 Intensity)
- ASF1A (anti-silencing function 1A histone chaperone): (cell type enhanced, 321750.4 Intensity)
- CBX2: (cell type enriched, 844648.1 Intensity)
- EML5 (EMAP like 5): (cell type enriched, 8432231.0 Intensity)
- ZNF689: (group enriched, 79180.7 Intensity)
- ST3GAL3: (group enriched, 983094.5 Intensity)
- CSGALNACT1: (cell type enhanced, 11303319.9 Intensity)
- IPO13: (cell type enhanced, 2949182.4 Intensity)
- UBQLN4: (group enriched, 11791248.0 Intensity)
- UHRF1: (group enriched, 12135508.7 Intensity)
- RECQL4: (cell type enriched, 281503.3 Intensity)
- USP1: (group enriched, 403142.0 Intensity)
- CDK20: (group enriched, 101909.6 Intensity)
- FOXP2: (group enriched, 4824.5 Intensity)
- FKBP9: (cell type enhanced, 31376661.6 Intensity)
- SRSF9: (cell type enhanced, 49752237.5 Intensity)
- ZNF136: (cell type enriched, 165923.5 Intensity)
- FDXR (ferredoxin reductase): (group enriched, 451812038.8 Intensity)
- H1-6: (group enriched, 1782682.1 Intensity)
- SERPINC1: (cell type enhanced, 299305510.4 Intensity)
- CIP2A: (group enriched, 1593707.2 Intensity)
- PRDM15: (group enriched, 329014.6 Intensity)
- KITLG: (group enriched, 95321.1 Intensity)
- MAGED1: (cell type enhanced, 1459929.9 Intensity)

Gene class: Elevated expression in Granulosa cells (cell type (protein))
